Organism: Mus musculus (genes given as human orthologs)
Source: Harmonizome dataset MPO Gene-Phenotype Associations
Set type: phenotype
Association: gene-phenotype associations from phenotyping studies of knockout mice
Measurement: association by various assays depending on phenotype

Genes (125):
- RDX (radixin)
- RETREG3 (reticulophagy regulator family member 3)
- IFT88 (intraflagellar transport 88)
- LYPD3 (LY6/PLAUR domain containing 3)
- USP1 (ubiquitin specific peptidase 1)
- LRRK1 (leucine rich repeat kinase 1)
- ANKH (ANKH inorganic pyrophosphate transport regulator)
- CYP27B1 (cytochrome P450 family 27 subfamily B member 1)
- FECH (ferrochelatase)
- XYLB (xylulokinase)
- DEGS1 (delta 4-desaturase, sphingolipid 1)
- BPNT1 (3'(2'), 5'-bisphosphate nucleotidase 1)
- ELMOD1 (ELMO domain containing 1)
- GALNT3 (polypeptide N-acetylgalactosaminyltransferase 3)
- CRH (corticotropin releasing hormone)
- FHL1 (four and a half LIM domains 1)
- CLCN7 (Cl-/H+ antiporter 7)
- WDR47 (WD repeat domain 47)
- ZBTB20 (zinc finger and BTB domain containing 20)
- PHEX (phosphate regulating endopeptidase X-linked)
- MTSS1 (MTSS I-BAR domain containing 1)
- H6PD (hexose-6-phosphate dehydrogenase/glucose 1-dehydrogenase)
- BTK (Bruton tyrosine kinase)
- SUCO (SUN domain containing ossification factor)
- APOE (apolipoprotein E)
- CNN1 (calponin 1)
- AP2A2 (adaptor related protein complex 2 subunit alpha 2)
- CTH (cystathionine gamma-lyase)
- LMNA (lamin A/C)
- PITPNA (phosphatidylinositol transfer protein alpha)
- GRIN2D (glutamate ionotropic receptor NMDA type subunit 2D)
- AKAP9 (A-kinase anchoring protein 9)
- JAK1 (Janus kinase 1)
- HDGFL2 (HDGF like 2)
- MYSM1 (Myb like, SWIRM and MPN domains 1)
- SIK3 (SIK family kinase 3)
- ACOX1 (acyl-CoA oxidase 1)
- NPR3 (natriuretic peptide receptor 3)
- PHF20 (PHD finger protein 20)
- CHRNA9 (cholinergic receptor nicotinic alpha 9 subunit)
- CNMD (chondromodulin)
- CREB3L1 (cAMP responsive element binding protein 3 like 1)
- AGL (amylo-alpha-1,6-glucosidase and 4-alpha-glucanotransferase)
- ATP5IF1 (ATP synthase inhibitory factor subunit 1)
- RBFOX3 (RNA binding fox-1 homolog 3)
- MIR122 (microRNA 122)
- ELK4 (ETS transcription factor ELK4)
- FBXO11 (F-box protein 11)
- NDUFS3 (NADH:ubiquinone oxidoreductase core subunit S3)
- NUCB2 (nucleobindin 2)
- EYA4 (EYA transcriptional coactivator and phosphatase 4)
- STC2 (stanniocalcin 2)
- RXFP2 (relaxin family peptide receptor 2)
- GPRC5C (G protein-coupled receptor class C group 5 member C)
- GALC (galactosylceramidase)
- FGF23 (fibroblast growth factor 23)
- FAM20C (FAM20C golgi associated secretory pathway kinase)
- DNAJC19 (DnaJ heat shock protein family (Hsp40) member C19)
- PEDS1 (plasmanylethanolamine desaturase 1)
- NAGA (alpha-N-acetylgalactosaminidase)
- XBP1 (X-box binding protein 1)
- SEPTIN8 (septin 8)
- ASGR1 (asialoglycoprotein receptor 1)
- ALPL (alkaline phosphatase, biomineralization associated)
- HPN (hepsin)
- UACA (uveal autoantigen with coiled-coil domains and ankyrin repeats)
- ST18 (ST18 C2H2C-type zinc finger transcription factor)
- DYNLL1 (dynein light chain LC8-type 1)
- USP3 (ubiquitin specific peptidase 3)
- AP3S2 (adaptor related protein complex 3 subunit sigma 2)
- VDR (vitamin D receptor)
- TCF7 (transcription factor 7)
- NT5E (5'-nucleotidase ecto)
- XDH (xanthine dehydrogenase)
- SLC38A10 (solute carrier family 38 member 10)
- PRKCZ (protein kinase C zeta)
- SLC12A1 (solute carrier family 12 member 1)
- DAAM2 (dishevelled associated activator of morphogenesis 2)
- PER2 (period circadian regulator 2)
- TBC1D10A (TBC1 domain family member 10A)
- MYO7A (myosin VIIA)
- LZTR1 (leucine zipper like post translational regulator 1)
- EPB41L5 (erythrocyte membrane protein band 4.1 like 5)
- WTAP (WT1 associated protein)
- PIK3C2A (phosphatidylinositol-4-phosphate 3-kinase catalytic subunit type 2 alpha)
- RIC1 (RIC1 partner of RAB6A GEF complex)
- RRM2B (ribonucleotide reductase regulatory TP53 inducible subunit M2B)
- CD28 (CD28 molecule)
- SOD2 (superoxide dismutase 2)
- ZNF175 (zinc finger protein 175)
- OAT (ornithine aminotransferase)
- CGAS (cyclic GMP-AMP synthase)
- CIAO2A (cytosolic iron-sulfur assembly component 2A)
- AHCYL1 (adenosylhomocysteinase like 1)
- OSTM1 (osteoclastogenesis associated transmembrane protein 1)
- UMOD (uromodulin)
- SLC34A1 (solute carrier family 34 member 1)
- ARRB2 (arrestin beta 2)
- DDX27 (DEAD-box helicase 27)
- NFKB1 (nuclear factor kappa B subunit 1)
- AMACR (alpha-methylacyl-CoA racemase)
- RAB5C (RAB5C, member RAS oncogene family)
- SLC16A2 (solute carrier family 16 member 2)
- PITX3 (paired like homeodomain 3)
- ENTPD5 (ectonucleoside triphosphate diphosphohydrolase 5)
- WDR37 (WD repeat domain 37)
- MTMR3 (myotubularin related protein 3)
- ITGB5 (integrin subunit beta 5)
- LRIG1 (leucine rich repeats and immunoglobulin like domains 1)
- SLC25A4 (solute carrier family 25 member 4)
- COL1A1 (collagen type I alpha 1 chain)
- NCOA1 (nuclear receptor coactivator 1)
- ABCB4 (ATP binding cassette subfamily B member 4)
- THRB (thyroid hormone receptor beta)
- PLEKHM2 (pleckstrin homology and RUN domain containing M2)
- SLC20A2 (solute carrier family 20 member 2)
- B4GALNT3 (beta-1,4-N-acetyl-galactosaminyltransferase 3)
- TNIK (TRAF2 and NCK interacting kinase)
- CBX6 (chromobox 6)
- SEMA5B (semaphorin 5B)
- KISS1R (KISS1 receptor)
- KCTD15 (potassium channel tetramerization domain containing 15)
- ABCC2 (ATP binding cassette subfamily C member 2)
- WWOX (WW domain containing oxidoreductase)
- TRPC3 (transient receptor potential cation channel subfamily C member 3)

Set: abnormal circulating alkaline phosphatase level
any anomaly in the concentration in the blood of the enzyme which hydrolyzes orthophosphoric monoesters; low levels are seen in cases of hypophosphatasia (Mammalian Phenotype Ontology, MP_0000202)
Link: http://www.informatics.jax.org/searches/Phat.cgi?id=MP:0000202
